Organism: Mus musculus
Source: Mouse Genome Informatics, Mammalian Phenotype annotations of single-gene genotypes

Genes whose perturbation gives this phenotype (2):
- Gja1 (gap junction protein, alpha 1): Gja1<W45X>/Gja1<W45X> PMID:15548583
- Mapk11 (mitogen-activated protein kinase 11): Mapk11<tm1Jsca>/Mapk11<tm1Jsca> PMID:21768366

Phenotype: thin right ventricle myocardium compact layer
decreased myocardium compact layer thickness in the right heart ventricle
Identifier: MP:0031526
Synonyms: thin right ventricle myocardium compact zone; thin right ventricular myocardial compact layer; thin right ventricular myocardial compact zone; thin RV myocardium compact layer
Parent terms: is a abnormal heart right ventricle morphology; is a thin ventricle myocardium compact layer
